markedly
Homo sapiens, Harmonizome dataset GeneRIF Biological Term Annotations

Set type: biological term
Association: gene-biological term associations from literature-supported statements describing functions of genes
Measurement: association by literature curation

Genes (700):
MIR30E, BCL2A1, EDNRB, CYB5R3, AMPD1, CD27, MGARP, PRF1, CD14, PAK2, APOA1, SGK1, MIRLET7C, FLG, CCL8, ITGAL, TBC1D4, SIRT1, ADM, RPA2, LITAF, NOS3, MAPK14, NPR3, VCAM1,
PNPLA3, EDN1, PECAM1, DEFB4A, CXCR3, IHH, MMP9, DUSP9, KL, IL10, USP17L9P, PICALM, KLRG1, ABL1, MED19, CBX3, MTHFR, TIPE3, APOE, RYR2, NPHS1, SIAH2, TLR2, IL33R, ROCK2,
ANG, NTS, KDR, XPO1, LOXL1, PTGS2, EFNB2, TRAF4, MIR30A, PBRM1, PHF19, CD163, MC4R, PMAIP1, MBP, CXADR, TMEM97, CD48, COL1A2, FGF2, CFH, KCNH2, CSF1R, CALM1, MAU2,
SPP1, EDN2, BAX, POT1, PSEN1, BLMH, IGL, DLX4, INHBA, CD244, BAG3, TRPC1, CDX2, HDAC1, GNB3, AGER, KLRK1, KCNA1, KIF2C, MET, TYMS, RPL5, OTUB1, AGT, KCNJ11,
PRKCA, NR1I2, IL6, SOCS1, SP1, PRKCZ, KCNJ8, DMP1, SLC25A19, HK2, EDN3, PPP1R2C, LIMS1, WWP1, UBB, EPO, PIN1, PON1, PCSK9, TAB2, INS, CCL3, CD151, MMP2, LCN2,
CYP2C9, KISS1, MT-ND1, SNAI2, STAT5A, BMP7, NPPA, HMGCR, SYN1, TNFRSF10B, RECQL5, CNTF, CD40, DOC2A, RHD, DELEC1, RAP1A, NPR2, LEPR, PADI4, TNFRSF11A, TNFRSF10A, GOLM1, RBP4, PHLDA2,
LAMP2, FASLG, CCND1, CR2, TBX3, HRH1, F2RL1, F8, TRPC6, RPL30, BACE2, CADM1, CDK9, ACY1, FHL2, SLC46A1, GDF15, TNFSF11, PIK3CA, CLDN5, ADAMTS1, IGF1R, CFTR, F3, ADCYAP1,
GLI1, ID2, ATF5, COL1A1, ID1, SLCO1B1, IFN1@, SRY, NMNAT2, LGALS2, GRK2, PAEP, GAS6, CBL, KCNMA1, HTR3B, IDH2, MDM2, CDH1, CLDN3, GRN, TLR9, CXCL9, MCL1, WNT2,
RUNX2, NKX2-5, RUNX1, CXCL10, GEM, LIPG, MIF, SLC47A2, NPM1, PTGER2, E2F1, KLK12, PLCE1, HTR3A, RAC1, KLK6, HRH2, INPP4B, F2, CHRNA2, CD200, INSL3, POSTN, HOXB4, CCR5,
CDK4, IL1RN, LGALS1, TNFSF10, APEX1, IGF2, CYP11B1, BGLAP, TJP1, HECA, ADRB2, YY1AP1, RAD50, LPA, NFE2L2, CYP2E1, ELANE, PPARG, CLU, CX3CL1, MAZ, FSCN1, CTNNB1, AKT1, IDO1,
HIF1A, TREM1, CYP2J2, MAPK1, EGFR, PROC, ETV4, CDKN2A, CP, CHSY1, FLT3, SARAF, CDC42, ERBB2, FPR2, ABCC2, MIR155, PIM1, RXFP1, PDK4, ABCG5, PRKAB1, RAPGEF3, ATM, EP300,
NPPB, IFNG, MAFA, CCL20, DLC1, ADA, BSCL2, SHH, ID3, REG4, NAMPT, PDGFRB, SLC28A2, ADORA1, PGR, PDGFRA, POLD1, MIR17, ATF1, RHOA, TCF7L2, BST2, CXCL8, NIPBL, HMOX1,
NOS1, TRAF3IP2, DMD, SLC12A3, PDP1, IRS1, SOCS3, RBBP7, ASIC1, TFF3, HDAC6, IL25, CHPF, APOB, APP, IL1B, MMP3, HFE, TNFRSF11B, CYP2B6, ADIPOR2, TGFBR1, HNRNPL, UCP2, EPHA4,
ROCK1, CHFR, BCL2, MIR23B, CNTN1, KTN1, SCD, AR, CASP8, CRP, CNR1, NEB, TNFRSF9, TEK, NEDD9, PTP4A3, CHRNB2, CD19, CD44, NOTCH4, TRIM33, NOD2, NBN, ZG16, TNIP1,
CST6, ATF4, TOP2A, THBS1, HGF, DCN, PCOLCE2, CRABP2, ABCB1, CHIT1, SLC1A5, TNFSF15, CD24, TMPRSS2, PTCH1, ICAM2, MMP14, CD36, MIR122, RPL11, NCOR1, GATA6, BIRC5, STC1, CCN2,
YAP1, CRK, KCNA2, A2M, ADRB3, CTSS, KDM2B, WNT3A, MCHR1, SKA3, TRA, OSBPL11, ARF6, ALKBH3, RASGRP1, MTOR, GATA1, NDEL1, RPL29, PRMT3, CYP1A2, DAB2, PRKAG1, ITGAV, MBL2,
FGF23, DOC2B, CYP3A4, MIR182, MYD88, APOL1, CHRNA7, CALR, MAPK3, DST, TLR3, BRAF, RET, PRKN, HNF1A-AS1, MIR181C, ABCG8, DNMT1, F2R, ITGB2, SNAI1, SEMA7A, SERPINA1, NR1H3, NFKB1,
TNXB, MIR126, FBXW11, EGF, KCNJ10, PAK4, DRD2, NR3C1, WIPF3, RTN4, EMCN, HMGB1, FLT4, TSC22D1, PPP2R3C, FGFR4, NME1, SOD2, ZFP36, PRKCD, CMPK1, POMC, BCR, PDCD1, PLP1,
ABCB4, NGF, MAP3K7, NTHL1, OLR1, CD93, ANGPT2, PSAP, B3GNT6, HLA-G, PRTN3, CANX, SHBG, GLB1, SPRED2, CRYAA, LXN, TGFB1, NEU3, RHOC, LAMP1, NR2F2, GNL3, ERBB4, RGS4,
PSMB5, C3, PHF6, IFNE, SREBF1, PPARA, PTGES, ACLY, YWHAZ, AURKB, ADH4, TNFSF18, CSF1, MAPKAPK2, CD34, ARG1, IL33, MRE11, ACD, IGFBP1, MIR16-1, ALOX5, PLAU, FOXP3, HSD17B2,
CDKN1A, TK1, CA4, GHRL, CCND3, TNC, BDKRB2, CXCR4, CD40LG, KRAS, CAV1, PRSS3, CCN1, PIGF, SNX2, PFN1, EDNRA, PPARGC1A, TXNRD1, MUC16, SUMO1, FECH, FGFR2, P4HA1, ATF3,
RDH16, HSPB6, RRM2, LMNA, CDC25A, ITGA2B, PTPN2, ALPL, ADD1, F2RL3, CSMD1, SOST, MYC, SOX9, REN, MPO, SIRT3, ITGAM, VIPR1, GP6, AQP4, S100A12, GSTP1, GH1, KIT,
TLR7, CALCA, MGMT, ITGB1, SP3, HPSE, MARVELD2, SERPINE2, TLR8, CLDN7, CASP9, ABCG2, GCG, ABCC1, HLA-DRB1, KLF15, IL6R, CLDN2, ADIPOR1, HRAS, TGM2, IGLC2, SLC28A3, CEBPA, TFPI2,
CD209, PTK2, CDKN1B, NRP1, IL18, BCL2L1, ARPC2, MMP1, SCN9A, FLT1, ICAM1, MIR378A, IL24, VEGFC, RYR1, ACTL7A, HSF1, OCLN, CYP7A1, CYP2D6, ITGB5, ACTN4, CD207, PCDH10, TMPRSS4,
FSTL1, ESR1, LYN, VEGFA, CD1A, BTRC, NOS2, HDAC2, LRP2, PRNP, OSBPL8, PPARGC1B, TET1, CCL17, NPR1, CLDN16, PRKACA, TLR5, TAC1, IGFBP2, ARF1, TNF, AGTR1, MEPE, LOX,
SLC22A8, JUP, STK11, INSR, TP53, LRP1, EIF3E, BDKRB1, GSK3B, LEP, ADIPOQ, CASP14, MUC1, TSHR, CCL2, ERCC2, GLI2, RELA, RNASE1, PLG, KCNV2, TKT, TERT, TLR4, CLN9,
SFTPD, GSTT1, ABCA1, CD4, SNCA, SLC28A1, TNFRSF4, CHEK1, VDR, NR1I3, MAPT, CTTN, XIAP, GHR, JAK2, ERCC1, PON2, NEWENTRY, CD82, SLC20A1, WNT7A, PTGIR, VWF, IL17A, F7,
RNASE2, MYCN, NPC2, CAPN3, SLC6A4, CKB, PRSS1, STAT6, AHSG, MCM7, DCK, GPC3, BACE1, SRC, IDH1, MS4A2, STIM1, SLC22A6, TIMP2, FMR1, NFKBIA, TFAM, MIR326, AHSP, MAPK12
